Organism: Homo sapiens
Source: Rat Genome Database disease ontology annotations
Evidence codes: IAGP association of genotype and phenotype

Genes annotated directly (1):
- HACD1 (3-hydroxyacyl-CoA dehydratase 1): IAGP from ClinVar; IAGP from OMIM; IAGP from ClinVar PMID:16199547; 2 more

Disease: Congenital Myopathy 11
An autosomal recessive skeletal muscle disorder characterized clinically by severe hypotonia apparent at birth, resulting in early feeding problems, motor delay, and walking difficulties. Caused by homozygous or compound heterozygous mutation in the HACD1 gene on chromosome 10p12.
Identifier: DOID:9000525
Synonyms: CMYO11; CMYP11; HACD1-RELATED CONDITION; MYONP; Nonprogressive Congenital Myopathy
Parent terms: is a congenital myopathy
